familial erythrocytosis 3
Xenopus tropicalis, Alliance of Genome Resources disease annotations

A primary polycythemia that has material basis in heterozygous mutation in the EGLN1 gene on chromosome 1q42.

Identifier: DOID:0080338
Synonyms: ECYT3; EGLN1-RELATED CONDITION; GLRA2-RELATED CONDITION
Parent terms: is a autosomal dominant disease; is a primary polycythemia
Evidence codes: IEA electronic annotation

Associated genes (1):
- egln1 (egl-9 family hypoxia-inducible factor 1): implicated via orthology, IEA based on EGLN1 (Hsa)
